Organism: Homo sapiens
Source: Harmonizome dataset HMDB Metabolites of Enzymes
Set type: metabolite
Association: protein-metabolite associations by manual literature curation
Measurement: association by literature curation

Genes (46):
ACP4 LRAT VAT1 GCH1 CES5A ACP5 NR1I3 VAT1L RNASE1 ADH6 PRSS2 FAR2 CHIT1 PRDX6 MECR FUCA2 PON1 TP53I3 ADHFE1 TNF AHCY PXYLP1 ADH4 PTGR3 DDX39B
ADH1B SORD KL SULT2B1 RNGTT ACP2 PON2 GM2A ALDH1B1 GUSB AKR1A1 DCXR ALPG PON3 PLA2G2A RTN4IP1 AWAT2 ALPL ADH1A ADI1 ALPI

Set: Isopropyl alcohol
Link: http://www.hmdb.ca/metabolites/HMDB00863
